regulation of tumor necrosis factor production
Bos taurus, Gene Ontology annotations

Any process that modulates the frequency, rate or extent of tumor necrosis factor production.

Identifier: GO:0032680
Synonyms: regulation of cachectin production; regulation of TNF production; regulation of TNF-alpha production; regulation of tumor necrosis factor-alpha production
Parent terms: is a regulation of tumor necrosis factor superfamily cytokine production
Regulates: regulates tumor necrosis factor production
Child terms with annotated genes: negative regulation of tumor necrosis factor production (28); positive regulation of tumor necrosis factor production (42)
Aspect: biological process
Evidence codes: IEA electronic annotation; ISS sequence or structural similarity

Genes annotated directly (5):
- ZFP36 (ZFP36 ring finger protein): involved in, IEA; ISS
- TLR4 (toll like receptor 4): involved in, IEA
- LTF (lactotransferrin): involved in, ISS
- CX3CR1 (C-X3-C motif chemokine receptor 1): involved in, IEA
- CD47 (CD47 molecule): involved in, IEA

Further genes annotated to more specific terms (68):
- ADAM10 (ADAM metallopeptidase domain 10)
- ADAM17 (ADAM metallopeptidase domain 17)
- ADIPOQ (adiponectin, C1Q and collagen domain containing)
- AGER (advanced glycosylation end-product specific receptor)
- ARG2 (arginase 2)
- ARHGEF2 (Rho/Rac guanine nucleotide exchange factor 2)
- ARRB2 (arrestin beta 2)
- BPI (bactericidal permeability increasing protein)
- C1QTNF4 (C1q and TNF related 4)
- CACTIN (cactin, spliceosome C complex subunit)
- CCL3 (chemokine (C-C motif) ligand 3)
- CD14 (CD14 molecule)
- CHRNA7 (cholinergic receptor, nicotinic, alpha 7)
- CIDEA (cell death inducing DFFA like effector a)
- CLEC4A (C-type lectin domain family 4 member A)
- CLEC7A (C-type lectin domain containing 7A)
- CYBA (cytochrome b-245 alpha chain)
- DEFB114 (defensin beta 114)
- DHX9 (DExH-box helicase 9)
- ELF4 (E74 like ETS transcription factor 4)
- EPHB2 (EPH receptor B2)
- FADD (Fas associated via death domain)
- FCGR2A (Fc fragment of IgG receptor IIa)
- FCGR2B (Fc gamma receptor IIb)
- FXR1 (FMR1 autosomal homolog 1)
- FZD5 (frizzled class receptor 5)
- GHRL (ghrelin and obestatin prepropeptide)
- HMGB1 (high mobility group box 1)
- HSPB1 (heat shock protein family B (small) member 1)
- IFIH1 (interferon induced with helicase C domain 1)
- IGF1 (insulin like growth factor 1)
- IL12B (interleukin 12B)
- IL23A (interleukin 23 subunit alpha)
- IL27RA (interleukin 27 receptor subunit alpha)
- IL37 (interleukin 37)
- IL6 (interleukin 6)
- IRAK3 (interleukin 1 receptor associated kinase 3)
- LBP (lipopolysaccharide binding protein)
- LEP (leptin)
- LY96 (lymphocyte antigen 96)
- MC1R (melanocortin 1 receptor)
- MMP8 (matrix metallopeptidase 8)
- NFKBIL1 (NFKB inhibitor like 1)
- NLRC3 (NLR family CARD domain containing 3)
- NR1H4 (nuclear receptor subfamily 1 group H member 4)
- PLCG2 (phospholipase C gamma 2)
- POMC (proopiomelanocortin)
- PTPN22 (protein tyrosine phosphatase non-receptor type 22)
- PTPRC (protein tyrosine phosphatase receptor type C)
- PYCARD (PYD and CARD domain containing)
- RIPK1 (receptor interacting serine/threonine kinase 1)
- RIPK2 (receptor interacting serine/threonine kinase 2)
- SELENOK (selenoprotein K)
- SPHK2 (sphingosine kinase 2)
- STAT3 (signal transducer and activator of transcription 3)
- SYK (spleen associated tyrosine kinase)
- TGFB1 (transforming growth factor beta 1)
- THBS1 (thrombospondin 1)
- TIRAP (TIR domain containing adaptor protein)
- TLR3 (toll like receptor 3)
- TLR6 (toll like receptor 6)
- TLR9 (toll like receptor 9)
- TNFAIP3 (TNF alpha induced protein 3)
- TNFRSF8 (TNF receptor superfamily member 8)
- TWIST1 (twist family bHLH transcription factor 1)
- VSIR (V-set immunoregulatory receptor)
- WNT5A (Wnt family member 5A)
- ZC3H12A (zinc finger CCCH-type containing 12A)
